Organism: Homo sapiens
Source: KEA3, NetworKIN library
Content: substrates predicted by NetworKIN

Predicted substrates (22):
NR0B2 TRPV2 CNNM4 ATP1A1 TJP1 SHROOM3 RACK1 TRPV1 FXYD1 VIM TYRP1 FOS NPR2 TRPM7 SON MYH9 TRPV5 CNNM3 MYH10 TUSC3 INSR CLDN16

Kinase: Chak2 (transient receptor potential cation channel subfamily M member 6)
